# B Cell Undefined Mouse

Organism: Mus musculus
Source: Enrichr library CellMarker 2024
Set type: marker genes of a cell type
Resource: http://bio-bigdata.hrbmu.edu.cn/CellMarker/

Genes (27):
- Bst2 (bone marrow stromal cell antigen 2)
- Cd19 (CD19 antigen)
- Cd24a (CD24a antigen)
- Cd72 (CD72 antigen)
- Cd74 (CD74 antigen (invariant polypeptide of major histocompatibility complex, class II antigen-associated))
- Cd79a (CD79A antigen (immunoglobulin-associated alpha))
- Cd79b (CD79B antigen)
- Cxcr4 (C-X-C motif chemokine receptor 4)
- Cr2 (complement receptor 2)
- Fcer1g (Fc receptor, IgE, high affinity I, gamma polypeptide)
- Fcgr2b (Fc receptor, IgG, low affinity IIb)
- Fcgr4 (Fc receptor, IgG, low affinity IV)
- Flt3 (FMS-like tyrosine kinase 3)
- Ifngr1 (interferon gamma receptor 1)
- Il1r1 (interleukin 1 receptor, type I)
- Il2ra (interleukin 2 receptor, alpha chain)
- Il2rb (interleukin 2 receptor, beta chain)
- Il6ra (interleukin 6 receptor, alpha)
- Il7r (interleukin 7 receptor)
- Kit (Kit proto-oncogene receptor tyrosine kinase)
- LGALS13
- Mme (membrane metallo endopeptidase)
- Nt5e (5' nucleotidase, ecto)
- Ptprc (protein tyrosine phosphatase receptor type C)
- Scarb1 (scavenger receptor class B, member 1)
- Sdc1 (syndecan 1)
- Sell (selectin, lymphocyte)
